# RNA polymerase complex

Organism: Escherichia coli K-12
Source: Gene Ontology annotations
Aspect: cellular component
Evidence codes: IMP mutant phenotype

Any complex that possesses RNA polymerase activity; generally comprises a catalytic subunit and one or more additional subunits.

Genes annotated directly (1):
- rpoZ (RNA polymerase subunit omega): part of, IMP PMID:2152188

Further genes annotated to more specific terms (6):
- fliA (RNA polymerase sigma factor FliA)
- rpoA (RNA polymerase subunit alpha)
- rpoB (RNA polymerase subunit beta)
- rpoC (RNA polymerase subunit beta')
- rpoD (RNA polymerase sigma factor RpoD)
- rpoE (RNA polymerase sigma factor RpoE)

Identifier: GO:0030880
Synonyms: multisubunit RNA polymerase
Parent terms: is a transferase complex, transferring phosphorus-containing groups; is a intracellular protein-containing complex
Child terms with annotated genes: DNA-directed RNA polymerase complex (7)
